# Amelogenesis imperfecta

Organism: Homo sapiens
Source: Human Protein Atlas

Genes (25):
ACP4, AMBN, AMELX, AMTN, CNNM4, DLX3, ENAM, FAM20A, GPR68, ITGB6, KLK4, LAMB3, LTBP3, MMP20, ODAPH, PEX1, PEX6, RELT, ROGDI, SACK1H, SLC10A7, SLC13A5, SLC24A4, SP6, WDR72
